Cell type: Platelet, Blood
Species: Mus musculus
Database: singleCellBase
Papers: Murine HSCs contribute actively to native hematopoiesis but with reduced differentiation capacity upon aging | Single cell transcriptomics identifies a unique adipose lineage cell population that regulates bone marrow environment
Tissue: Blood

Markers, PMID 30561324 (2):
Slamf1, Itga2b

Markers, PMID 32286228 (1):
- Hemgn (hemogen)
